Organism: Saccharomyces cerevisiae S288C
Source: Saccharomyces Genome Database phenotype annotations (part 1 of 2)

Genes whose perturbation gives this phenotype (369):
- AAT2: null, homozygous diploid, systematic mutation set PMID:25331360
- ACL4 (Acl4p): null, homozygous diploid, systematic mutation set, moderate growth defect PMID:16729036
- ACS2: overexpression, systematic mutation set, exacerbates toxicity PMID:27693355
- ADA2: null, homozygous diploid, systematic mutation set, strong growth defect PMID:16729036; null, homozygous diploid, systematic mutation set PMID:25331360
- ADH1: null, homozygous diploid, systematic mutation set, moderate growth defect PMID:16729036
- ADO1: null, homozygous diploid, systematic mutation set PMID:25331360
- ADR1: overexpression, systematic mutation set, exacerbates toxicity PMID:27693355
- AFI1: overexpression, systematic mutation set, exacerbates toxicity PMID:27693355
- AFT1: null, homozygous diploid, systematic mutation set, strong growth defect PMID:16729036; overexpression, systematic mutation set, exacerbates toxicity PMID:27693355
- AKR1: null, homozygous diploid, systematic mutation set, strong growth defect PMID:16729036
- ALY1: overexpression, systematic mutation set, exacerbates toxicity PMID:27693355
- AMN1: overexpression, systematic mutation set, exacerbates toxicity PMID:27693355
- ANY1: overexpression, systematic mutation set, exacerbates toxicity PMID:27693355
- ARP5: null, homozygous diploid, systematic mutation set, moderate growth defect PMID:16729036
- ART5 (Art5p): overexpression, systematic mutation set, exacerbates toxicity PMID:27693355
- ASM4: overexpression, systematic mutation set, exacerbates toxicity PMID:27693355
- BAS1: overexpression, systematic mutation set, exacerbates toxicity PMID:27693355
- BBP1: overexpression, systematic mutation set, exacerbates toxicity PMID:27693355
- BCK1: null, homozygous diploid, systematic mutation set, effective concentration (EC) 10 with growth inhibition greater than or equal to 80% PMID:18437200; null, homozygous diploid, systematic mutation set PMID:25331360
- BCK2 (Bck2p): overexpression, systematic mutation set, exacerbates toxicity PMID:27693355
- BDF1: overexpression, systematic mutation set, exacerbates toxicity PMID:27693355
- BEM3: overexpression, systematic mutation set, exacerbates toxicity PMID:27693355
- BIK1: overexpression, systematic mutation set, exacerbates toxicity PMID:27693355
- BIM1 (microtubule-binding protein BIM1): overexpression, systematic mutation set, exacerbates toxicity PMID:27693355
- BNI4: overexpression, systematic mutation set, exacerbates toxicity PMID:27693355
- BOI2: overexpression, systematic mutation set, exacerbates toxicity PMID:27693355
- BOR1: overexpression, systematic mutation set, exacerbates toxicity PMID:27693355
- BRO1: null, homozygous diploid, systematic mutation set, strong growth defect PMID:16729036; null, homozygous diploid, systematic mutation set PMID:25331360
- BUD25: null, homozygous diploid, systematic mutation set, effective concentration (EC) 10 with growth inhibition greater than or equal to 80% PMID:18437200
- BUL1 (ubiquitin-ubiquitin ligase BUL1): null, homozygous diploid, systematic mutation set, moderate growth defect PMID:16729036
- CCC1: overexpression, systematic mutation set, exacerbates toxicity PMID:27693355
- CCR4: null, homozygous diploid, systematic mutation set PMID:25331360
- CDC12: overexpression, systematic mutation set, exacerbates toxicity PMID:27693355
- CDC34: conditional, classical genetics, semi-permissive temperature (32°C) PMID:18466927
- CDC5: overexpression, systematic mutation set, exacerbates toxicity PMID:27693355
- CDC6: overexpression, systematic mutation set, exacerbates toxicity PMID:27693355
- CDH1: overexpression, systematic mutation set, exacerbates toxicity PMID:27693355
- CHD1: null, homozygous diploid, systematic mutation set PMID:25331360
- CHO2: overexpression, systematic mutation set, exacerbates toxicity PMID:27693355
- CIN5: overexpression, systematic mutation set, exacerbates toxicity PMID:27693355
- CLA4: overexpression, systematic mutation set, exacerbates toxicity PMID:27693355
- CLB2: overexpression, systematic mutation set, exacerbates toxicity PMID:27693355
- CLB3: overexpression, systematic mutation set, exacerbates toxicity PMID:27693355
- CLB5: overexpression, systematic mutation set, exacerbates toxicity PMID:27693355
- CLB6: overexpression, systematic mutation set, exacerbates toxicity PMID:27693355
- CLC1: null, homozygous diploid, systematic mutation set, moderate growth defect PMID:16729036
- CLN2: overexpression, systematic mutation set, exacerbates toxicity PMID:27693355
- CLN3: overexpression, systematic mutation set, exacerbates toxicity PMID:27693355
- COQ4: overexpression, systematic mutation set, exacerbates toxicity PMID:27693355
- CQD2: overexpression, systematic mutation set, exacerbates toxicity PMID:27693355
- CRM1: overexpression, systematic mutation set, exacerbates toxicity PMID:27693355
- CSC1: overexpression, systematic mutation set, exacerbates toxicity PMID:27693355
- CSF1: null, homozygous diploid, systematic mutation set, strong growth defect PMID:16729036; null, homozygous diploid, systematic mutation set PMID:25331360
- CSM1: null, homozygous diploid, systematic mutation set PMID:25331360
- CTF4: null, homozygous diploid, systematic mutation set, moderate growth defect PMID:16729036
- CTR1 (high-affinity Cu transporter CTR1): null, homozygous diploid, systematic mutation set, strong growth defect PMID:16729036
- CYC8: null, homozygous diploid, systematic mutation set, effective concentration (EC) 10 with growth inhibition greater than or equal to 80% PMID:18437200; null, classical genetics PMID:35123133
- CYS3: null, homozygous diploid, systematic mutation set PMID:25331360
- CYS4: null, homozygous diploid, systematic mutation set PMID:25331360
- DBP1: overexpression, systematic mutation set, exacerbates toxicity PMID:27693355
- DID2: null, homozygous diploid, systematic mutation set, moderate growth defect PMID:16729036; null, homozygous diploid, systematic mutation set PMID:25331360
- DID4: null, homozygous diploid, systematic mutation set, strong growth defect PMID:16729036; null, homozygous diploid, systematic mutation set PMID:25331360
- DIP5: null, homozygous diploid, systematic mutation set, moderate growth defect PMID:16729036
- DMA1: overexpression, systematic mutation set, exacerbates toxicity PMID:27693355
- DOA4: null, homozygous diploid, systematic mutation set, moderate growth defect PMID:16729036
- EAF1 (Eaf1p): null, homozygous diploid, systematic mutation set PMID:25331360
- ECM22: overexpression, systematic mutation set, exacerbates toxicity PMID:27693355
- ECM23 (Ecm23p): overexpression, systematic mutation set, exacerbates toxicity PMID:27693355
- ECM25: overexpression, systematic mutation set, exacerbates toxicity PMID:27693355
- ENT3: null, homozygous diploid, systematic mutation set PMID:25331360
- EOS1: null, homozygous diploid, systematic mutation set, moderate growth defect PMID:16729036
- ERG11: overexpression, systematic mutation set, exacerbates toxicity PMID:27693355
- ESL2: overexpression, systematic mutation set, exacerbates toxicity PMID:27693355
- EXO1: overexpression, systematic mutation set, exacerbates toxicity PMID:27693355
- FAB1: null, homozygous diploid, systematic mutation set PMID:25331360
- FHL1: overexpression, systematic mutation set, exacerbates toxicity PMID:27693355
- FIG4: null, homozygous diploid, systematic mutation set PMID:25331360
- FKH1: overexpression, systematic mutation set, exacerbates toxicity PMID:27693355
- FKH2: overexpression, systematic mutation set, exacerbates toxicity PMID:27693355
- FPS1: null, homozygous diploid, systematic mutation set, strong growth defect PMID:16729036
- FRE2: overexpression, systematic mutation set, exacerbates toxicity PMID:27693355
- FRK1: overexpression, systematic mutation set, exacerbates toxicity PMID:27693355
- GCN4: null, homozygous diploid, systematic mutation set PMID:25331360
- GCN5: null, homozygous diploid, systematic mutation set, strong growth defect PMID:16729036
- GEF1: null, homozygous diploid, systematic mutation set PMID:25331360
- GEP4: null, homozygous diploid, systematic mutation set, moderate growth defect PMID:16729036
- GET2: null, homozygous diploid, systematic mutation set, moderate growth defect PMID:16729036
- GIP3 (protein phosphatase regulator GIP3): overexpression, systematic mutation set, exacerbates toxicity PMID:27693355
- GLR1: null, homozygous diploid, systematic mutation set PMID:25331360
- GLY1: null, homozygous diploid, systematic mutation set, moderate growth defect PMID:16729036
- GRR1: overexpression, systematic mutation set, exacerbates toxicity PMID:27693355
- GRX4: overexpression, systematic mutation set, exacerbates toxicity PMID:27693355
- GSH1: null, homozygous diploid, systematic mutation set PMID:25331360; null, classical genetics PMID:30085078
- GTA1: overexpression, systematic mutation set, exacerbates toxicity PMID:27693355
- GUP1 (O-acyltransferase): null, homozygous diploid, systematic mutation set PMID:25331360
- HAA1: overexpression, systematic mutation set, exacerbates toxicity PMID:27693355
- HAP4: overexpression, systematic mutation set, exacerbates toxicity PMID:27693355
- HEH2 (Heh2p): overexpression, systematic mutation set, exacerbates toxicity PMID:27693355
- HMS1: overexpression, systematic mutation set, exacerbates toxicity PMID:27693355
- HOF1: overexpression, systematic mutation set, exacerbates toxicity PMID:27693355
- HOG1: null, homozygous diploid, systematic mutation set PMID:25331360
- HOM6 (homoserine dehydrogenase): null, homozygous diploid, systematic mutation set PMID:25331360
- HOS1: overexpression, systematic mutation set, exacerbates toxicity PMID:27693355
- HRD1: overexpression, systematic mutation set, exacerbates toxicity PMID:27693355
- HRD3: overexpression, systematic mutation set, exacerbates toxicity PMID:27693355
- HSF1: overexpression, systematic mutation set, exacerbates toxicity PMID:27693355
- HTL1 (Htl1p): null, homozygous diploid, systematic mutation set PMID:25331360
- HUL5: overexpression, systematic mutation set, exacerbates toxicity PMID:27693355
- IBA57: null, homozygous diploid, systematic mutation set PMID:25331360
- ICS2: overexpression, systematic mutation set, exacerbates toxicity PMID:27693355
- IES6: null, homozygous diploid, systematic mutation set PMID:25331360
- IKS1: overexpression, systematic mutation set, exacerbates toxicity PMID:27693355
- IMP21: null, homozygous diploid, systematic mutation set PMID:25331360
- INM1: overexpression, systematic mutation set, exacerbates toxicity PMID:27693355
- INP53: overexpression, systematic mutation set, exacerbates toxicity PMID:27693355
- IPT1: overexpression, systematic mutation set, exacerbates toxicity PMID:27693355
- ISA2: null, homozygous diploid, systematic mutation set, moderate growth defect PMID:16729036; null, homozygous diploid, systematic mutation set PMID:25331360
- ISF1: overexpression, systematic mutation set, exacerbates toxicity PMID:27693355
- KAP120: overexpression, systematic mutation set, exacerbates toxicity PMID:27693355
- KAP122: overexpression, systematic mutation set, exacerbates toxicity PMID:27693355
- KAP123 (karyopherin KAP123): overexpression, systematic mutation set, exacerbates toxicity PMID:27693355
- KAP95: overexpression, systematic mutation set, exacerbates toxicity PMID:27693355
- KAR1: overexpression, systematic mutation set, exacerbates toxicity PMID:27693355
- KAR9: overexpression, systematic mutation set, exacerbates toxicity PMID:27693355
- KIP1: overexpression, systematic mutation set, exacerbates toxicity PMID:27693355
- KIP2: overexpression, systematic mutation set, exacerbates toxicity PMID:27693355
- KIP3: overexpression, systematic mutation set, exacerbates toxicity PMID:27693355
- KSS1: null, homozygous diploid, systematic mutation set PMID:25331360
- LDB19: null, homozygous diploid, systematic mutation set, moderate growth defect PMID:16729036
- LOA1: null, homozygous diploid, systematic mutation set, moderate growth defect PMID:16729036; null, homozygous diploid, systematic mutation set PMID:25331360
- LPD1: null, homozygous diploid, systematic mutation set, moderate growth defect PMID:16729036
- LSB3: overexpression, systematic mutation set, exacerbates toxicity PMID:27693355
- MCK1: null, homozygous diploid, systematic mutation set PMID:25331360
- MDL1: overexpression, classical genetics PMID:12875842
- MDM30: null, homozygous diploid, systematic mutation set PMID:25331360
- MDM32: null, homozygous diploid, systematic mutation set PMID:25331360
- MEF2: null, homozygous diploid, systematic mutation set, moderate growth defect PMID:16729036
- MET16: null, classical genetics PMID:17904100
- MGA1: overexpression, systematic mutation set, exacerbates toxicity PMID:27693355
- MHO1: overexpression, systematic mutation set, exacerbates toxicity PMID:27693355
- MHP1: overexpression, systematic mutation set, exacerbates toxicity PMID:27693355
- MID1 (Mid1p): null, homozygous diploid, systematic mutation set PMID:25331360
- MID2: null, homozygous diploid, systematic mutation set PMID:25331360
- MLF3: overexpression, systematic mutation set, exacerbates toxicity PMID:27693355
- MMT1: overexpression, systematic mutation set, exacerbates toxicity PMID:27693355
- MNL2: overexpression, systematic mutation set, exacerbates toxicity PMID:27693355
- MNN11: null, homozygous diploid, systematic mutation set PMID:25331360
- MNN2: overexpression, systematic mutation set, exacerbates toxicity PMID:27693355
- MNN4: overexpression, systematic mutation set, exacerbates toxicity PMID:27693355
- MPC1: null, classical genetics PMID:31985324
- MPH1: overexpression, systematic mutation set, exacerbates toxicity PMID:27693355
- MRN1: overexpression, systematic mutation set, exacerbates toxicity PMID:27693355
- MRP51: null, homozygous diploid, systematic mutation set, moderate growth defect PMID:16729036
- MRPL10: null, homozygous diploid, systematic mutation set, moderate growth defect PMID:16729036
- MRPL25: null, homozygous diploid, systematic mutation set PMID:25331360
- MRS3: overexpression, systematic mutation set, exacerbates toxicity PMID:27693355
- MRT4: null, homozygous diploid, systematic mutation set, strong growth defect PMID:16729036
- MRX16: overexpression, systematic mutation set, exacerbates toxicity PMID:27693355
- MSG5: overexpression, systematic mutation set, exacerbates toxicity PMID:27693355
- MSM1: null, homozygous diploid, systematic mutation set PMID:25331360
- MSN1: overexpression, systematic mutation set, exacerbates toxicity PMID:27693355
- MSN5: overexpression, systematic mutation set, exacerbates toxicity PMID:27693355
- MYO2: overexpression, systematic mutation set, exacerbates toxicity PMID:27693355
- NAM8: overexpression, systematic mutation set, exacerbates toxicity PMID:27693355
- NAT1: null, homozygous diploid, systematic mutation set, moderate growth defect PMID:16729036; null, homozygous diploid, systematic mutation set PMID:25331360
- NDJ1 (Ndj1p): overexpression, systematic mutation set, exacerbates toxicity PMID:27693355
- NDT80: overexpression, systematic mutation set, exacerbates toxicity PMID:27693355
- NFI1: overexpression, systematic mutation set, exacerbates toxicity PMID:27693355
- NMD5: overexpression, systematic mutation set, exacerbates toxicity PMID:27693355
- NPR2: null, classical genetics PMID:12869630
- OPI8: null, homozygous diploid, systematic mutation set, moderate growth defect PMID:16729036; null, homozygous diploid, systematic mutation set PMID:25331360
- PAL1 (Pal1p): overexpression, systematic mutation set, exacerbates toxicity PMID:27693355
- PAP1: overexpression, systematic mutation set, exacerbates toxicity PMID:27693355
- PBP2: overexpression, systematic mutation set, exacerbates toxicity PMID:27693355
- PBS2: null, homozygous diploid, systematic mutation set PMID:25331360
- PCA1: null, classical genetics PMID:17107946; overexpression, systematic mutation set, exacerbates toxicity PMID:27693355
- PEP12: null, homozygous diploid, systematic mutation set, moderate growth defect PMID:16729036
- PEP3: null, homozygous diploid, systematic mutation set PMID:25331360
- PEP8: null, homozygous diploid, systematic mutation set, moderate growth defect PMID:16729036
- PFU1: overexpression, systematic mutation set, exacerbates toxicity PMID:27693355
- PHO80: null, homozygous diploid, systematic mutation set PMID:25331360
- PHO87: overexpression, systematic mutation set, exacerbates toxicity PMID:27693355
- PLC1 (phosphatidylinositol phospholipase C): null, homozygous diploid, systematic mutation set PMID:25331360
- PMR1: null, classical genetics PMID:18510555; null, homozygous diploid, systematic mutation set PMID:25331360; overexpression, systematic mutation set, exacerbates toxicity PMID:27693355
- PMT2: null, homozygous diploid, systematic mutation set, moderate growth defect PMID:16729036
- POP2: null, homozygous diploid, systematic mutation set, strong growth defect PMID:16729036
- PPZ1: overexpression, systematic mutation set, exacerbates toxicity PMID:27693355
- PPZ2: overexpression, systematic mutation set, exacerbates toxicity PMID:27693355
- PRK1: overexpression, systematic mutation set, exacerbates toxicity PMID:27693355
- PRM15: reduction of function, systematic mutation set PMID:34663920
- PRR2: overexpression, systematic mutation set, exacerbates toxicity PMID:27693355
- PSP1: overexpression, systematic mutation set, exacerbates toxicity PMID:27693355
- PUS4: overexpression, systematic mutation set, exacerbates toxicity PMID:27693355

Phenotype: metal resistance: decreased (cadmium dichloride)
Parent terms: is a metal resistance: decreased
